fzd6
Homo sapiens, Harmonizome dataset GeneRIF Biological Term Annotations

frizzled class receptor 6. This gene represents a member of the 'frizzled' gene family, which encode 7-transmembrane domain proteins that are receptors for Wnt signaling proteins. The protein encoded by this family member contains a signal peptide, a cysteine-rich domain in the N-terminal extracellular region, and seven transmembrane domains, but unlike other family members, this protein does not contain a C-terminal PDZ domain-binding motif. This protein functions as a negative regulator of the canonical Wnt/beta-catenin signaling cascade, thereby inhibiting the processes that trigger oncogenic transformation, cell proliferation, and inhibition of apoptosis. Alternative splicing results in multiple transcript variants, some of which do not encode a protein with a predicted signal peptide.[provided by RefSeq, Aug 2011] (NCBI Entrez Gene Database, 8323)

Set type: biological term
Association: gene-biological term associations from literature-supported statements describing functions of genes
Measurement: association by literature curation

Genes (2):
FZD6, CTNNB1
